Organism: Homo sapiens
Source: Harmonizome dataset GO Biological Process Annotations 2023
Set type: biological process
Association: gene-biological process associations from curated gene annotations
Measurement: association by literature curation

Genes (11):
ATF3, ATF4, ATF6, ATF6B, CEBPB, CREB3L1, CREB3L3, DDIT3, HSPA5, MBTPS2, TP53

Set: positive regulation of transcription from RNA polymerase II promoter in response to endoplasmic reticulum stress
Any process that activates or increases the frequency, rate or extent of transcription from an RNA polymerase II promoter as a result of an endoplasmic reticulum stress. (Gene Ontology, GO_1990440)
Link: http://amigo.geneontology.org/amigo/term/GO_1990440
